Set: enhancer
Species: Homo sapiens
Database: Harmonizome dataset GeneRIF Biological Term Annotations
Set type: biological term
Association: gene-biological term associations from literature-supported statements describing functions of genes
Measurement: association by literature curation

Genes (425):
AAA1, ABCB1, ABRA, ACAN, ACP3, ADH4, ADIPOQ, AFP, AGAP2, AGER, AGT, AGTR1, AKT1, AKT2, ALAS1, ALAS2, ALYREF, APC, APOA1, APOA2, APOA4, APOA5, APOC3, APOE, APP,
AR, ARID3A, ARID4A, ARSA, ASCL1, ATF4, ATF6, ATOH1, ATOH7, ATP7A, AUTS2, AXIN2, BACH1, BACH2, BCL11A, BCL2, BCL6, BCO1, BEST1, BIRC5, BMP1, BST2, BTBD10, C12orf42, CACNA1H,
CALB2, CARHSP1, CASP9, CCDC88A, CCND1, CD200, CD4, CD40LG, CD44, CDC73, CDH1, CDKN1C, CDKN2A, CDKN2B, CDX2, CEBPA, CEBPB, CFTR, CGB5, CHRNA5, CIC, CKAP4, CNKSR1, COL1A2, COL4A1,
COL6A1, CREB1, CREBBP, CRH, CRIPTO, CRLF2, CRMP1, CRTAC1, CSF2, CTCF, CTNNB1, CTNNBIP1, CTSB, CXADR, CYP1A1, CYP2B6, CYP3A4, DAP3, DCDC2, DDX17, DEK, DELE1, DIO3, DLX5, DLX6,
DMD, DNMT1, DPP4, DROSHA, DSG1, DYNC1I1, ECE1, EDN1, EGR1, EGR2, ELK1, EMD, EPAS1, EPHB3, EPO, ERBB2, ERG, ERH, ERVW-1, ESR1, ESR2, ETS1, ETS2, ETV4, EZH2,
F2RL1, FADD, FBN1, FDFT1, FDXR, FEV, FFAR1, FKBP5, FLT4, FOLH1, FOS, FOXA1, FOXA2, FOXO3, FOXP3, FSHR, FYN, GAL, GATA1, GATA2, GATA3, GCG, GFI1, GFI1B, GH1,
GIT1, GLCE, GNRH1, GP1BA, GRHL3, H19, H2AZ1, HAUS1, HBB, HDAC3, HDAC9, HERC2, HES1, HIF1A, HMOX1, HNF1A, HNF4A, HNRNPK, HNRNPL, HOTAIR, HOTS, HRC, HSD3B2, HSP90AA1, IFNB1,
IFNG, IGF1, IGFBP3, IGFBP6, IGH, IL10, IL12B, IL1B, IL2, IL26, IL3, IL5, IL6, IL9, ILF3, INS, IRF1, IRF3, IRF4, IRF5, IRF6, ITCH, ITGA11, JUN, JUND,
KAT2B, KDM6A, KDM6B, KITLG, KLF15, KLF4, KLK3, KMT2A, KMT2C, KMT2D, LCT, LEF1, LHX3, LMBR1, MAFB, MAML1, MAOB, MAP1A, MAP2, MAP3K1, MAPT, MBNL1, MECOM, MECP2, MEF2A,
MEF2B, MEF2C, MEF2D, MEFV, MGMT, MIF, MIR101-1, MIR214, MIR26A1, MIR296, MIR31, MIR451A, MIR657, MIR98, MIRLET7A1, MITF, MLH1, MMP3, MPL, MPO, MPZ, MSX2, MTHFR, MTOR, MTUS1,
MYB, MYC, MYEF2, MYOD1, MYOG, MZF1, NAIP, NAMPT, NANOG, NEDD9, NES, NFAT5, NFATC1, NFATC2, NFE2L2, NFKB1, NFKB2, NKX2-1, NKX2-2, NKX2-5, NOS2, NOTCH1, NPAS3, NPHS1, NPPC,
NR1I3, NR2F1, NR3C1, NR5A1, NRG1, NRP1, NSD2, OPRM1, PADI3, PAH, PALB2, PAX6, PAX8, PCGF6, PCOLCE, PCOLCE2, PDGFA, PDGFRB, PDX1, PGR, PICALM, PIGR, PLAT, PLAUR, PMP22,
POMC, POU2F1, POU2F2, POU5F1, PPARG, PPP1R8, PRDM1, PRKDC, PRODH, PSCA, PTEN, PTF1A, PTGS2, PTHLH, PTRH2, RAC3, RAD51, RAD51AP1, RAG1, RAG2, RAP1A, RAPGEF3, RARB, RASSF1, RBFOX1,
RBFOX2, RBM14, RBM4, RBPJ, RELA, RELB, REN, RET, RETN, RNF115, RNF138, RORA, RPS6KA5, RUNX1, RUNX1T1, RUNX2, RXRA, SALL1, SEM1, SERPINA1, SERPIND1, SERPINE1, SERPING1, SF1, SFRP2,
SFTPA2, SFTPB, SHH, SHOX, SIK1, SIRT3, SLC2A4, SLC30A8, SLC38A2, SLC46A1, SLC5A5, SLC6A1, SMN2, SNAI1, SOD2, SOX10, SOX6, SOX9, SP1, SPI1, SRF, SRRM4, SRSF1, SRSF2, SRSF5,
SRSF6, SRY, STAT3, STAT5A, STK11, SULT1E1, SUPV3L1, SUV39H1, TAC1, TAL1, TBX4, TBX5, TCF7L2, TCL1A, TEAD1, TEAD3, TERT, TFAP2A, TFCP2, TGFB1, TGFBR2, TGFBR3, TLE1, TLE5, TLL1,
TNF, TNFAIP3, TNNI1, TP63, TRA2A, TRA2B, TRB, TRG, TSC22D1, TUBB3, TYMS, U2AF1L4, UBC, UCP1, UGT1A1, UPK2, VEGFA, VEGFC, VGLL4, WNK4, WNT3A, WT1, XPO5, ZBTB7B, ZCRB1
